Phenotype: abolished protein localization to heterochromatin during vegetative growth
Species: Schizosaccharomyces pombe
Database: PomBase single-locus phenotype annotations
Description: A cell phenotype observed in the vegetative growth phase of the life cycle in which the localization of a protein to heterochromatin is abolished.
Identifier: FYPO:0001132
Synonyms: abolished protein localisation to heterochromatin during vegetative growth; protein localization to heterochromatin abolished during vegetative growth
Parent terms: is a abnormal protein localization to heterochromatin during vegetative growth
Child terms with annotated genes: abolished protein localization to heterochromatin at  silent mating-type cassette during vegetative growth {xref="PMID:16762840"} (8)

Genes whose perturbation gives this phenotype (3):
- clr4 (histone lysine H3-K9 methyltransferase (Suv39) Clr4): clr4delta (deletion, microscopy) PMID:21385875; clr4delta (deletion, Chromatin immunoprecipitation experiment) PMID:18809570
- epe1 (Jmjc domain-containing protein Epe1): epe1-deltaFVI (partial_amino_acid_deletion, Not assayed or wild type, microscopy) PMID:39945308
- swi6 (heterochromatin (HP1) family chromodomain protein Swi6): swi6delta (deletion, microscopy) PMID:21385875; swi6delta (deletion, microscopy) PMID:16762840; swi6-L315E (amino_acid_mutation, Not assayed or wild type, microscopy) PMID:39945308

Further genes annotated to more specific terms (6):
- chp1 (heterochromatin (HP1) family chromodomain protein Chp1)
- chp2 (heterochromatin (HP1) family chromodomain protein Chp2)
- moc3 (DNA-binding transcription factor Moc3)
- php2 (CCAAT-binding factor complex subunit Php2)
- php5 (CCAAT-binding factor complex histone fold subunit Php5)
- swi2 (DNA recombination mediator Swi2)
